# AURKAIP1

Organism: Homo sapiens
Source: Enrichr library BioPlex 2017
Set type: proteins that physically interact with the named protein or belong to its complex
Resource: http://bioplex.hms.harvard.edu/

Genes (35):
CSNK2A1, DAP3, DCAF1, DNLZ, FBXO11, FNTB, HNRNPR, IPO7, MMADHC, MRPL40, MRPL45, MRPS10, MRPS11, MRPS18B, MRPS18C, MRPS2, MRPS21, MRPS24, MRPS27, MRPS31, MRPS33, MRPS35, MRPS5, MRPS7, MRPS9,
MRS2, NAP1L1, NOA1, NRDC, NSUN4, PTCD3, STRBP, UBE2O, WDR83, ZFP91
